# acute kidney tubular necrosis

Organism: Homo sapiens
Source: Harmonizome dataset DISEASES Text-mining Gene-Disease Association Evidence Scores
Set type: disease
Association: gene-disease associations from automated text-mining of biomedical literature
Measurement: association by text-mining

Genes (146):
- LRSAM1 (leucine rich repeat and sterile alpha motif containing 1)
- FBXL20 (F-box and leucine rich repeat protein 20)
- HAVCR1 (hepatitis A virus cellular receptor 1)
- CABIN1 (calcineurin binding protein 1)
- LCN2 (lipocalin 2)
- MB (myoglobin)
- GZF1 (GDNF inducible zinc finger protein 1)
- CDKN2A (cyclin dependent kinase inhibitor 2A)
- NPPA (natriuretic peptide A)
- EDA (ectodysplasin A)
- ZFAND2A (zinc finger AN1-type containing 2A)
- PIGA (phosphatidylinositol glycan anchor biosynthesis class A)
- ALB (albumin)
- B2M (beta-2-microglobulin)
- TBXAS1 (thromboxane A synthase 1)
- HMOX1 (heme oxygenase 1)
- ACE (angiotensin I converting enzyme)
- PARP1 (poly(ADP-ribose) polymerase 1)
- IL18 (interleukin 18)
- NPNT (nephronectin)
- PIK3C2A (phosphatidylinositol-4-phosphate 3-kinase catalytic subunit type 2 alpha)
- PCNA (proliferating cell nuclear antigen)
- SOD2 (superoxide dismutase 2)
- SLC9A3 (solute carrier family 9 member A3)
- CST3 (cystatin C)
- GGT1 (gamma-glutamyltransferase 1)
- BMP7 (bone morphogenetic protein 7)
- GOT2 (glutamic-oxaloacetic transaminase 2)
- REN (renin)
- PID1 (phosphotyrosine interaction domain containing 1)
- TPGS2 (tubulin polyglutamylase complex subunit 2)
- GGT7 (gamma-glutamyltransferase 7)
- VIM (vimentin)
- ZNF266 (zinc finger protein 266)
- GSTA3 (glutathione S-transferase alpha 3)
- GSTA2 (glutathione S-transferase alpha 2)
- GSTA4 (glutathione S-transferase alpha 4)
- CD4 (CD4 molecule)
- GSTA1 (glutathione S-transferase alpha 1)
- TGFB1 (transforming growth factor beta 1)
- SH3PXD2B (SH3 and PX domains 2B)
- MICB (MHC class I polypeptide-related sequence B)
- IL2RA (interleukin 2 receptor subunit alpha)
- PTGES (prostaglandin E synthase)
- AVP (arginine vasopressin)
- BAG4 (BAG cochaperone 4)
- ICAM1 (intercellular adhesion molecule 1)
- SLC9A2 (solute carrier family 9 member A2)
- IGF1 (insulin like growth factor 1)
- SIGMAR1 (sigma receptor chaperone 1)
- HLA-A (major histocompatibility complex, class I, A)
- CD79A (CD79a molecule)
- FN1 (fibronectin 1)
- LARGE2 (LARGE xylosyl- and glucuronyltransferase 2)
- SERPINB9 (serpin family B member 9)
- STX2 (syntaxin 2)
- KCP (kielin cysteine rich BMP regulator)
- EDNRA (endothelin receptor type A)
- CASP3 (caspase 3)
- PAX2 (paired box 2)
- SLC9A5 (solute carrier family 9 member A5)
- HLA-C (major histocompatibility complex, class I, C)
- C5AR2 (complement C5a receptor 2)
- ITGB3 (integrin subunit beta 3)
- PRF1 (perforin 1)
- MICA (MHC class I polypeptide-related sequence A)
- GOT1 (glutamic-oxaloacetic transaminase 1)
- SLC9A9 (solute carrier family 9 member A9)
- CD63 (CD63 molecule)
- IL4I1 (interleukin 4 induced 1)
- CD68 (CD68 molecule)
- SLC5A4 (solute carrier family 5 member 4)
- ST8SIA2 (ST8 alpha-N-acetyl-neuraminide alpha-2,8-sialyltransferase 2)
- ADK (adenosine kinase)
- ALPL (alkaline phosphatase, biomineralization associated)
- MAP1LC3B (microtubule associated protein 1 light chain 3 beta)
- SLC6A19 (solute carrier family 6 member 19)
- ADA (adenosine deaminase)
- CHRD (chordin)
- MARS1 (methionyl-tRNA synthetase 1)
- GZMB (granzyme B)
- CCDC27 (coiled-coil domain containing 27)
- ALPG (alkaline phosphatase, germ cell)
- TMC8 (transmembrane channel like 8)
- ALPP (alkaline phosphatase, placental)
- MET (MET proto-oncogene, receptor tyrosine kinase)
- RNF34 (ring finger protein 34)
- GNPTAB (N-acetylglucosamine-1-phosphate transferase subunits alpha and beta)
- PRMT5 (protein arginine methyltransferase 5)
- MRC1 (mannose receptor C-type 1)
- CXCL1 (C-X-C motif chemokine ligand 1)
- HPX (hemopexin)
- CASP5 (caspase 5)
- WRAP73 (WD repeat containing, antisense to TP73)
- SLC9A6 (solute carrier family 9 member A6)
- MBD1 (methyl-CpG binding domain protein 1)
- UMOD (uromodulin)
- SERPINB8 (serpin family B member 8)
- CAT (catalase)
- PPARA (peroxisome proliferator activated receptor alpha)
- TNF (tumor necrosis factor)
- MASP1 (MBL associated serine protease 1)
- LPAR2 (lysophosphatidic acid receptor 2)
- PLA2G1B (phospholipase A2 group IB)
- PROM1 (prominin 1)
- LRP2 (LDL receptor related protein 2)
- CCL2 (C-C motif chemokine ligand 2)
- ANXA1 (annexin A1)
- HAS3 (hyaluronan synthase 3)
- SLC22A12 (solute carrier family 22 member 12)
- SRRM1 (serine and arginine repetitive matrix 1)
- IL1B (interleukin 1 beta)
- CXCL13 (C-X-C motif chemokine ligand 13)
- MPO (myeloperoxidase)
- SALL1 (spalt like transcription factor 1)
- C5AR1 (complement C5a receptor 1)
- SLC9A1 (solute carrier family 9 member A1)
- TSPY1 (testis specific protein Y-linked 1)
- SHC2 (SHC adaptor protein 2)
- HOXB7 (homeobox B7)
- IL6 (interleukin 6)
- CRP (C-reactive protein)
- SLC22A8 (solute carrier family 22 member 8)
- SIX2 (SIX homeobox 2)
- NLRP3 (NLR family pyrin domain containing 3)
- TFCP2 (transcription factor CP2)
- DDAH1 (dimethylarginine dimethylaminohydrolase 1)
- IL18BP (interleukin 18 binding protein)
- CARD17P (caspase recruitment domain family member 17, pseudogene)
- TNFRSF25 (TNF receptor superfamily member 25)
- SELE (selectin E)
- CCN2 (cellular communication network factor 2)
- NLRP1 (NLR family pyrin domain containing 1)
- FASLG (Fas ligand)
- MAPK8 (mitogen-activated protein kinase 8)
- MRPL49 (mitochondrial ribosomal protein L49)
- MLX (MAX dimerization protein MLX)
- EDNRB (endothelin receptor type B)
- ITGA3 (integrin subunit alpha 3)
- AGT (angiotensinogen)
- LDHAL6A (lactate dehydrogenase A like 6A)
- PROC (protein C, inactivator of coagulation factors Va and VIIIa)
- HLA-B (major histocompatibility complex, class I, B)
- HLA-DOB (major histocompatibility complex, class II, DO beta)
- KIF11 (kinesin family member 11)
- PIDD1 (p53-induced death domain protein 1)
